# dol-P-Man:GlcN-acyl-PI alpha-1,4-mannosyltransferase activity

Organism: Bos taurus
Source: Gene Ontology annotations
Aspect: molecular function
Evidence codes: IEA electronic annotation; ISS sequence or structural similarity

Catalysis of the reaction: a 2-acyl-6-alpha-D-glucosaminyl-1-(1-radyl,2-acyl-sn-glycero-3-phospho)-1D-myo-inositol + a di-trans,poly-cis-dolichyl beta-D-mannosyl phosphate = a 2-acyl-6-(alpha-D-mannosyl-(1->4)-alpha-D-glucosaminyl)-1-(1-radyl,2-acyl-sn-glycero-3-phospho)-1D-myo-inositol + a di-trans,poly-cis-dolichyl phosphate + H+.

Genes annotated directly (1):
- PIGM (phosphatidylinositol glycan anchor biosynthesis class M): enables, ISS; IEA

Identifier: GO:0180041
Synonyms: glycosylphosphatidylinositol-mannosyltransferase I activity; GPI-MT-I activity
Parent terms: is a GPI mannosyltransferase activity; is a alpha-1,4-mannosyltransferase activity
